# zafirlukast

Organism: Homo sapiens
Source: DSigDB
Evidence: approved drug, ChEMBL activity

Targets (11):
- BAZ2B (bromodomain adjacent to zinc finger domain 2B): Potency 50118.7 nM
- CYP1A2 (cytochrome P450 family 1 subfamily A member 2)
- CYP2C19 (cytochrome P450 family 2 subfamily C member 19)
- CYP2C9 (cytochrome P450 family 2 subfamily C member 9)
- CYP2D6 (cytochrome P450 family 2 subfamily D member 6 (gene/pseudogene))
- GMNN (geminin DNA replication inhibitor): Potency 21136.0 nM
- KAT2A (lysine acetyltransferase 2A): Potency 7079.5 nM; Potency 22387.2 nM
- MAPK1 (mitogen-activated protein kinase 1): Potency 28183.8 nM
- POLB (DNA polymerase beta): Potency 56234.1 nM
- USP1 (ubiquitin specific peptidase 1): Potency 35481.3 nM
- VDR (vitamin D receptor): Potency 50118.7 nM
